microRNA set: positive regulation of transcription factor catabolic process (GO:1901485)
Species: Mus musculus
Database: miEAA, GO Annotations indirect mature

microRNAs (9):
- mmu-miR-143-3p
- mmu-miR-1192
- mmu-miR-3572-3p
- mmu-miR-26a-5p
- mmu-miR-203-3p
- mmu-miR-149-5p
- mmu-miR-495-3p
- mmu-miR-1955-3p
- mmu-miR-136-5p
